Transcription factor: FOXL1 (forkhead box L1)
Species: Homo sapiens
Database: ChEA3 tissue library, circulatory
Content: genes co-expressed with the factor in samples of this tissue

Co-expressed genes (299):
RGS4 C11orf24 OXTR POSTN TPM2 STC2 ZG16B BRSK1 ASPHD1 EPDR1 WSB2 STAC FMN2 KDELR3 NXF3 VAX2 NTF3 EHD3 FOXS1 LOXL3 MAP3K7CL FOXD1 CYB5R1 SYDE1 CHST3
PPP1R14A C5orf46 TRPV2 STBD1 EXTL1 KCNQ5 M1AP TRPC4 MYL9 NAP1L3 RP11-403F21.4 DOK1 CHPF ORMDL3 ZNF239 CDH6 ADAMTS12 SUGCT AMIGO2 LMO7DN TMEM198 GALNT5 TM6SF2 DERL1 PRR16
TAGLN TNFRSF12A UBE2U RIIAD1 ASB1 PITX3 ADAM21 CTD-2616J11.11 FGF5 ARHGAP1 PCOLCE2 LARP6 SCARF2 MICAL2 RP11-359E7.3 FAM174A LCN1 PMM1 UNC13A C12orf75 CBR1 FKBP10 COPZ2 DNAAF8 PIK3R2
GMPPA ACTA2 NCDN CDKN2A SERPINI1 SH3RF1 MYOZ1 ZNF474 LMO7 ARSB CTPS1 WDR88 OR7E19P TLCD1 NT5C1B LRP12 LOX EDIL3 PELO ARPP21 TEAD3 SMARCD3 KRT86 TMEM200A CYTH3
TADA3 NPTN COPS7A EMP3 SERINC2 HDDC2 NLRP10 MAP2K3 ZNF560 C1orf122 ACTG2 TUBB2A CCDC81 SELENOM GKN1 TBC1D10A NXPH4 FSTL3 INA JKAMP SLC20A2 IGFBP7 MFAP3L HABP4 SOWAHC
LGALS3BP RPS15AP36 DOK4 CREB3 KCTD11 GPC1 CREB3L1 PRPH IL17B TCTA MRAS MAFK PARP3 AC007389.1 AC098614.2 ZPLD1 HSPB2-C11orf52 ITM2C LOC102723475 RAB7B SERTAD2 TPBG PEX7 MXRA7 SGPP1
NDFIP2 DRAP1 MAGEF1 CMKLR2 ATP10A INHBA TMEM178B APLP1 PLPP7 ARF4 MAGEE1 GARS1 EXT1 IGSF8 PRR15 ARSK PYGB KLHL21 TRIM61 FERMT1 RAB3A KRT17P2 RASL11A SRA1 IFNWP2
STAMBP LOXL1 KRT87P CAP1 OR7E38P PDLIM2 SDC2 ERLEC1 SNX24 APOA1 RAB34 TAS1R1 CERCAM SNX7 UROS BET1L PCDHGA12 CCDC107 ZIK1 SPRED2 RXFP1 GIP SMIM3 EMC7 TMT1B
GRAMD2B ADAMTSL5 MAP1A IFI27L2 MDGA1 SHB MAPRE3 SEMA5A ADAMTS2 ACOX2 MANBAL CCDC184 RASSF1 NAB2 RP4-640E24.1 PITPNM1 CLCF1 CAMK2N2 AMPD2 NBPF21P GARIN1B ENTREP2 RARG EPS8L2 VASN
TRAV39 UFSP1 LMOD1 SRM RP11-340E6.1 ATXN10 NEK7 STK39 ITGBL1 GLI2 KCTD5 LBH GPR176 AVEN MTCO2P16 WFDC3 YIF1A ANXA5 PACSIN3 ICAM3 ATP6V1D SFRP4 SHISAL1 CPA5 COL1A2
BCL2L2 TBL2 AC004967.7 METRN MICAL1 C8orf48 MFSD12 B3GAT3 PKD2 DIPK1A RTL8C ITGB5 RCN3 CCDC89 RP11-29H23.5 SEZ6L2 FCRLA ALDH3B1 PIP4K2C FCRLB C3orf18 MXRA8 PPP4R4 SPATA9 SIPA1L1
HCG4 NDEL1 OPCML TAF13 ABHD12 GLIPR1 ARHGEF10L NTM SBDS PLEKHN1 ISCA1P4 VPS25 IGFBP6 GYPE GGT7 SDSL TBX2 LIF DRP2 NT5C MFAP5 KCTD20 SLC7A5 SLC14A1
